Organism: Mus musculus
Source: miEAA, NPInter precursor

microRNAs (1):
mmu-mir-100

microRNA set: NONMMUG033973
